GO0031394 positive regulation of prostaglandin biosynthetic process
Mus musculus, miEAA, miRWalk GO mature

microRNAs (3):
mmu-miR-136-5p, mmu-miR-149-5p, mmu-miR-26a-5p
